Set: aplasia/hypoplasia of the ribs
Species: Homo sapiens
Database: Harmonizome dataset HPO Gene-Disease Associations
Link: http://compbio.charite.de/hpoweb/showterm?id=HP:0006712
Set type: phenotype
Association: gene-phenotype associations by mapping disease genes to disease phenotypes
Measurement: association by data aggregation

Genes (50):
- IFT122 (intraflagellar transport 122)
- LBR (lamin B receptor)
- SOX9 (SRY-box transcription factor 9)
- ATR (ATR checkpoint kinase)
- TTC21B (tetratricopeptide repeat domain 21B)
- RPS19 (ribosomal protein S19)
- PTPN11 (protein tyrosine phosphatase non-receptor type 11)
- HDAC6 (histone deacetylase 6)
- EVC (EvC ciliary complex subunit 1)
- PORCN (porcupine O-acyltransferase)
- IFT172 (intraflagellar transport 172)
- COL2A1 (collagen type II alpha 1 chain)
- NEK1 (NIMA related kinase 1)
- CUL7 (cullin 7)
- PTCH2 (patched 2)
- LMX1B (LIM homeobox transcription factor 1 beta)
- ROR2 (ROR family WNT receptor 2)
- BMPER (BMP binding endothelial regulator)
- GNPTAB (N-acetylglucosamine-1-phosphate transferase subunits alpha and beta)
- COL11A1 (collagen type XI alpha 1 chain)
- WDR35 (WD repeat domain 35)
- PTH1R (parathyroid hormone 1 receptor)
- COL11A2 (collagen type XI alpha 2 chain)
- RNU4ATAC (RNA, U4atac small nuclear)
- SLC35D1 (solute carrier family 35 member D1)
- DDR2 (discoidin domain receptor tyrosine kinase 2)
- IHH (Indian hedgehog signaling molecule)
- SF3B4 (splicing factor 3b subunit 4)
- EVC2 (EvC ciliary complex subunit 2)
- IFT140 (intraflagellar transport 140)
- DYNC2H1 (dynein cytoplasmic 2 heavy chain 1)
- SETBP1 (SET binding protein 1)
- B3GALT6 (beta-1,3-galactosyltransferase 6)
- PTCH1 (patched 1)
- ORC1 (origin recognition complex subunit 1)
- TRIP11 (thyroid hormone receptor interactor 11)
- SUFU (SUFU negative regulator of hedgehog signaling)
- NSDHL (NAD(P) dependent 3-beta-hydroxysteroid dehydrogenase NSDHL)
- DYNC2I1 (dynein 2 intermediate chain 1)
- RUNX2 (RUNX family transcription factor 2)
- WASHC5 (WASH complex subunit 5)
- NKX3-2 (NK3 homeobox 2)
- FGFR3 (fibroblast growth factor receptor 3)
- FLNB (filamin B)
- SOX2 (SRY-box transcription factor 2)
- EZH2 (enhancer of zeste 2 polycomb repressive complex 2 subunit)
- FLNA (filamin A)
- ORC6 (origin recognition complex subunit 6)
- ALPL (alkaline phosphatase, biomineralization associated)
- SLC26A2 (solute carrier family 26 member 2)
